Disease: immunodeficiency 73a with defective neutrophil chemotaxis and leukocytosis
Species: Drosophila melanogaster
Database: Alliance of Genome Resources disease annotations
Description: A combined immunodeficiency characterized by onset of recurrent infections in early infancy, leukocytosis, neutrophilia, decreased TCR excision circles, decreased neutrophil chemotaxis, and T-cell abnormalities that has material basis in heterozygous loss of function mutation in the RAC2 gene on chromosome 22q13.1.
Identifier: DOID:0112064
Synonyms: IMD73A; neutrophil immunodeficiency syndrome
Parent terms: is a autosomal dominant disease; is a combined immunodeficiency
Evidence codes: IEA electronic annotation

Associated genes (2):
- Rac1 (Rac1): implicated via orthology, IEA based on RAC2 (Hsa)
- Rac2 (Rac2): implicated via orthology, IEA based on RAC2 (Hsa)
